Organism: Caenorhabditis elegans
Source: WormBase phenotype annotations

Genes whose perturbation gives this phenotype (26):
- ifet-1 (Translational repressor ifet-1): (RNAi) WBPaper00031700
- hda-10 (Histone deacetylase domain-containing protein): (RNAi) WBPaper00005923
- nhr-25 (Nuclear hormone receptor family member nhr-25): (RNAi) WBPaper00035069
- mrck-1 (Serine/threonine-protein kinase mrck-1;non-specific serine/threonine protein kinase): (RNAi) WBPaper00013415
- F40G9.23: (allele) WBPaper00031002
- col-77 (Nematode cuticle collagen N-terminal domain-containing protein): (RNAi) WBPaper00031002
- let-502 (Rho-associated protein kinase let-502): (RNAi) WBPaper00013415
- eif-2alpha (Eukaryotic translation initiation factor 2 subunit 1): (RNAi) WBPaper00031700
- F53E2.2 (Actin-depolymerizing factor 1): (RNAi) WBPaper00031700
- mxl-2 (Max-like protein homolog 2): (allele) WBPaper00031002; (RNAi) WBPaper00031002
- plx-1 (Sema domain-containing protein): (allele) WBPaper00031002; (allele) WBPaper00031700; (RNAi) WBPaper00029396; 1 more
- bar-1 (Beta-catenin/armadillo-related protein 1): (allele) WBPaper00031002; (RNAi) WBPaper00031002
- eif-2beta (Eukaryotic translation initiation factor 2 subunit 2): (RNAi) WBPaper00031700
- eef-2 (Elongation factor 2): (RNAi) WBPaper00031700
- F56A4.2 (C-type lectin domain-containing protein): (RNAi) WBPaper00031002
- ifg-1 (MIF4G domain-containing protein): (RNAi) WBPaper00031700
- rho-1 (Ras-like GTP-binding protein rhoA): (RNAi) WBPaper00013415
- clec-209 (C-type lectin domain-containing protein): (RNAi) WBPaper00031002
- F31F7.9 (ncRNA): (RNAi) WBPaper00013415
- daf-4 (Cell surface receptor daf-4;Serine/threonine-protein kinase receptor;receptor protein serine/threonine kinase): (allele) WB:WBVar00088560
- smp-1 (Sema domain-containing protein;Semaphorin-1A): (RNAi) WBPaper00029396
- hda-1 (Histone deacetylase 1): (RNAi) WBPaper00005923
- pop-1 (Protein pop-1): (RNAi) WBPaper00031002
- smp-2 (Sema domain-containing protein): (RNAi) WBPaper00029396
- eftu-2 (Tr-type G domain-containing protein): (RNAi) WBPaper00031700
- F43G6.4 (uncharacterized protein): (RNAi) WBPaper00005923

Phenotype: rays displaced
Any of the finger-like sensory sensilla that project from the tail and embed in the male fan are shifted from their customary place.
Identifier: WBPhenotype:0000298
Parent terms: is a male ray morphology variant
